# TG(20:0/18:3(9Z,12Z,15Z)/20:4(5Z,8Z,11Z,14Z))

Organism: Homo sapiens
Source: Harmonizome dataset HMDB Metabolites of Enzymes
Set type: metabolite
Association: protein-metabolite associations by manual literature curation
Measurement: association by literature curation

Genes (34):
DGAT2 DGAT1 APOA4 CETP MOGAT3 CPT1A LIPG APOC3 APOA1 LIPC CPT1B LIPE CD36 CES1 MOGAT1 LPL PNLIPRP2 APOA5 CPT2 MTTP LIPA PNPLA4 PLB1 PNLIP PNLIPRP1
CEL LIPF APOE PNPLA3 MGLL APOB SLC27A1 MOGAT2 P4HB

Link: http://www.hmdb.ca/metabolites/HMDB46090
